# L-serine-phosphatidylethanolamine phosphatidyltransferase activity

Organism: Bos taurus
Source: Gene Ontology annotations
Aspect: molecular function
Evidence codes: IEA electronic annotation; ISS sequence or structural similarity

Catalysis of the reaction: L-1-phosphatidylethanolamine + L-serine = L-1-phosphatidylserine + ethanolamine.

Genes annotated directly (2):
- PTDSS1 (phosphatidylserine synthase 1): enables, IEA; ISS
- PTDSS2 (phosphatidylserine synthase 2): enables, IEA

Identifier: GO:0106245
Parent terms: is a phosphotransferase activity, for other substituted phosphate groups
